GO Molecular Function Annotations 2025
Organism: Homo sapiens
Source: Harmonizome
curated annotations of genes with molecular functions

FASN ([acyl-carrier-protein] S-acetyltransferase activity; Catalysis of the reaction: acetyl-CoA + [acyl-carrier protein] = CoA + acetyl-[acyl-carrier protein]. (Gene Ontology, GO_0004313))
LCAT (phosphatidylcholine-sterol O-acyltransferase activity; Catalysis of the reaction: phosphatidylcholine + a sterol = a sterol ester + 1-acylglycerophosphocholine. (Gene Ontology, GO_0004607))
APRT, HPRT1, PRTFDC1 (purine phosphoribosyltransferase activity)
TBXAS1 (hydroperoxy icosatetraenoate dehydratase activity)
PDE10A, PDE11A, PDE2A (3',5'-cGMP-stimulated cyclic-nucleotide phosphodiesterase activity)
PAPSS1, PAPSS2 (sulfate adenylyltransferase (ATP) activity; Catalysis of the reaction: ATP + sulfate = diphosphate + adenylylsulfate. (Gene Ontology, GO_0004781))
CDO1, NDRG1, NRG1 (nickel cation binding; Interacting selectively and non-covalently with nickel (Ni) cations. (Gene Ontology, GO_0016151))
TAC1, TAC3, TAC4 (substance K receptor binding)
FUOM (L-fucose mutarotase activity)
ADGRV1, GRM7, NHERF4 (cyclase inhibitor activity; Decreases the activity of an enzyme that catalyzes a ring closure reaction. (Gene Ontology, GO_0010852))
PAPSS1, PAPSS2 (adenylylsulfate kinase activity; Catalysis of the reaction: ATP + adenylylsulfate = ADP + 3'-phosphoadenosine 5'-phosphosulfate. (Gene Ontology, GO_0004020))
EDNRA, EDNRB (endothelin receptor activity; Combining with endothelin and transmitting the signal across the membrane by activating an associated G-protein; promotes the exchange of GDP for GTP on the alpha subunit of a heterotrimeric G-protein complex. (Gene Ontology, GO_0004962))
RNASE1 (Rho GDP-dissociation inhibitor binding; Interacting selectively and non-covalently with a Rho GDP-dissociation inhibitor protein. (Gene Ontology, GO_0051022))
KYNU (kynureninase activity; Catalysis of the reaction: L-kynurenine + H2O = anthranilate + L-alanine. (Gene Ontology, GO_0030429))
SIRT1 (NAD-dependent protein decrotonylase activity)
A3GALT2 (N-acetyllactosaminide 3-alpha-galactosyltransferase activity)
ACAA1, ACOX1, ACOX2 (palmitoyl-CoA oxidase activity; Catalysis of the reaction: palmitoyl-CoA + O2 = trans-2,3-dehydropalmitoyl-CoA + hydrogen peroxide. (Gene Ontology, GO_0016401))
ETHE1 (sulfur dioxygenase activity; Catalysis of the reaction: sulfur + O2 + H2O = sulfite. (Gene Ontology, GO_0050313))
CLYBL (malate synthase activity)
PCDHB11, PCDHB16, PCDHGA5 (malate dehydrogenase (decarboxylating) (NADP+) activity; Catalysis of the reaction: (S)-malate + NADP+ = pyruvate + CO2 + NADPH + H+. (Gene Ontology, GO_0004473))
MDH1, MDH1B, MDH2 (L-malate dehydrogenase (NAD+) activity)
SLC25A10, UCP2 (malate transmembrane transporter activity; Catalysis of the transfer of malate from one side of the membrane to the other. Malate is a chiral hydroxydicarboxylic acid, hydroxybutanedioic acid. The (+) enantiomer is an important intermediate in metabolism as a component of both the TCA cycle and the glyoxylate cycle. (Gene Ontology, GO_0015140))
PRLH (prolactin-releasing peptide receptor binding; Interacting selectively and non-covalently with a prolactin-releasing peptide receptor. (Gene Ontology, GO_0031861))
SEC14L2, SEC14L3 (ABC-type peptide antigen transporter activity)
ABCB9, SEC14L2, SEC14L3 (ABC-type peptide transporter activity)
MDH1, MDH1B, MDH2, PCDHB11, PCDHB16, PCDHGA5 (malate dehydrogenase activity; Catalysis of the reversible conversion of pyruvate or oxaloacetate to malate. (Gene Ontology, GO_0016615))
F2R, GP1BA (thrombin-activated receptor activity)
RAMP1 (calcitonin gene-related peptide binding)
TGM2 (peptide serotonyltransferase activity)
FLT1 (placental growth factor receptor activity)
